autosomal dominant distal hereditary motor neuronopathy 7
Danio rerio, Alliance of Genome Resources disease annotations

An autosomal dominant distal hereditary motor neuronopathy that is characterized by slowly progressive distal atrophy and weakness affecting first the upper limbs and later the lower limbs and vocal cord paresis and that has material basis in heterozygous mutation in the SLC5A7 gene on 2q12.3.

Identifier: DOID:0111199
Synonyms: dHMN7; DHMN7A; DHMNVP; DHMNVPy; distal hereditary motor neuronopathy, Harding type VIIA; distal hereditary motor neuronopathy type 7
Parent terms: is a autosomal dominant distal hereditary motor neuronopathy; is a motor peripheral neuropathy; is a Vocal Cord Paralysis
Evidence codes: IEA electronic annotation

Associated genes (1):
- slc5a7a (solute carrier family 5 member 7a): implicated via orthology, IEA based on SLC5A7 (Hsa)
